cerebellopontine angle tumor
Homo sapiens, Harmonizome dataset DISEASES Text-mining Gene-Disease Association Evidence Scores

Set type: disease
Association: gene-disease associations from automated text-mining of biomedical literature
Measurement: association by text-mining

Genes (11):
SLC26A2, SDHD, ELOB, CTSS, IDH1, ESR2, GFAP, FKBP4, SYP, ESR1, NOTCH1
